Structure: adult SIFamide cell of pars intercerebralis
Species: Drosophila melanogaster
Database: Alliance of Genome Resources curated wild-type expression
Description: Neuron of the adult pars intercerebralis (PI) that expresses SIFamide (SIFa) (Verleyen et al., 2004; Terhzaz et al., 2007). There are two of these cells per hemisphere, thought to be the only SIFamide-expressing cells of the adult central nervous system (Terhzaz et al., 2007). They innervate large parts of the brain and ventral nerve cord (Terhzaz et al., 2007), including the mushroom body calyx and alpha lobe slice 3 (Aso et al., 2014). These neurons play a role in inhibiting courtship behavior in males and reducing receptivity in females (Terhzaz et al., 2007).
Identifier: FBbt:00047427
Synonyms: SIFa; SIFamide
Parent terms: is a SIFamide cell of pars intercerebralis; is a adult neurosecretory cell of pars intercerebralis; is a adult peptidergic neuron

Genes expressed here (1):
- SIFa (SIFamide): (adult stage, in situ reporter) PMID:28700946; (adult stage, in situ reporter) PMID:17126293; 3 more
